Organism: Homo sapiens
Source: GTRD 20.06 (part 4 of 6)
Method: at least one ChIP-seq meta-cluster of the factor in the promoter, -1000 to +100 bp from the transcription start site

Bound genes, continued:
ZBTB34, LAMC2, DDX19B, CNKSR1, EBLN3P, ENSG00000254554, ENSG00000283515, ATF1, CYP4F36P, PDPK1, PEX6, IGF2BP2, AL359711.2, SERINC2, ZSCAN16-AS1, TSHR, NIPSNAP3B, VAMP1, MIR219B, MIGA2, FGD3, TBC1D19, TMA7, ZNF778-DT, CCDC13-AS2,
CARD8, C1GALT1C1, IDNK, SLC20A2, MGRN1, AL035045.1, ENSG00000273217, BSG, PPP1R37, RPL17, RFX5, IL1R1, DCTPP1, GRIN2C, PTPN12, TREX1, TEX29, ZNF281, ASRGL1, NDUFB2P1, ENSG00000259205, GPBP1, P2RY6, ADAP1, ENSG00000254929,
TMED5, TRIM35, GINS4, VSTM2L, C1orf21-DT, ENSG00000197744, TBC1D31, HDAC2, CHPT1, SETD3, RPL37A, KLF2, COASY, FBXW7, NBPF19, LINC02175, ENSG00000282988, MEX3D, ENSG00000283010, RAB43, ETFDH, RNF217, ENSG00000235351, ENSG00000255122, ZNF783,
SLC12A9-AS1, PLAA, DDB2, TMEM91, MIR1228, CGB1, LINC01116, NPEPPSP1, ENSG00000237298, SOWAHB, ANO7, UBE3C, ANK3, IFNGR2, KIF3C, GCC2-AS1, LINC00620, TFCP2, RAP1GAP2, PYROXD2, FKBP10, HCG18, BMS1P4-AGAP5, ENSG00000267952, SLC25A31,
ROGDI, ECD, AC012313.7, ENSG00000251322, AC138207.4, SIGMAR1, DMAC2L, CCDC9B, CALD1, RASSF5, TTC23L-AS1, TMEM97P1, SEPHS1, RNF157-AS1, SDHB, AL160313.1, ENSG00000261239, SIVA1, ELMO1, FBXO24, SNAP29, TNNI3, DENND3, AC015712.1, COQ8B,
USP13, ADGRG6, CDK13, WRAP53, ENSG00000280233, TRAF4, CA5BP1, AAGAB, PPID, ETAA1, ENSG00000272692, RCL1, CCDC91, NR2C2, ESF1, RECQL4, LOC441179, H2AC7, AC079610.1, KHDRBS1, ENSG00000236008, AL138995.1, MXD1, ZNF143-AS1, MRPS6,
MAFG, AC015849.2, ENSG00000256950, ZNF646, SACK1E, UPF3A, ZNF529-AS1, SEPTIN6, ENSG00000181741, EXOSC9, AC090115.1, SNX10, MAPK6, LOC100507250, C11orf91, AC097639.1, SLC26A2, CCNE2, CLPX, ARHGEF12, LINC01635, ENSG00000185168, ITGAE, KDM3B, NMRK1,
MYADML, TMEM74, TPM3P9, SLC5A3, ENSG00000272086, AL512625.2, MED18, ZNF511, RBM38, RSBN1L, SNRNP40, TSACC, CKB, AC003688.2, HM13, GRM1, NCOA3, DCPH1, MRPL22, SMG6, SMARCAD1-DT, MIR4488, ENSG00000275468, ENSG00000111850, ENSG00000258101,
SNRPC, VPS16, ZBTB7C, ENSG00000215440, SCNN1A, SYTL1, SRGAP2C, ENSG00000236658, AC010271.2, ENSG00000224358, SMYD5, PCDH9, ENSG00000069712, SERPINA1, ENSG00000116957, LRRD1, BISPR, DDX21, NTF3, MEI1, PMS2P7, ENSG00000259280, CILP2, GOLM2, PPP1R42,
GCA, VIRMA, EPB41L1, ENSG00000278822, CCDC28B, PITX1, NADK2, THAP8, NMT2, TLL2, UNC93B1, NFATC3, ZNF865, MIR5699, LRPAP1, MIR3185, ADAMTSL5, DNAAF19, SCAP, IL12A, MOCOS, MYBL1, ARPC1A, PDPR, SGF29,
NFATC2IP, SART3, SMURF2, TRIM27, MIR3659HG, ENSG00000233639, SCGB3A1, TBC1D2B, SAMD14, IMPDH2, AC122710.1, ENSG00000204060, MIR6730, HSPA5P1, CBLN4, ASGR2, CCT3, GMEB2, STIM1, EIF4A1, HPN-AS1, IRF6, GSK3B-DT, DPH6-DT, ENSG00000255507,
SLC38A11, RAB33B, RPL29P35, U62317.1, MTUS1-DT, LRRC8E, GLIPR2, FSCN1, SPINK2, SYNPO, TMPRSS5, PARP6, MEF2C-AS1, U47924.2, NPC2, SLC50A1, TRAPPC2B, PKP3, MIR6798, ENSG00000275674, VPS13B-DT, TRIM59, EME1, HNRNPLL, MIR3180-5,
NPHP3-AS1, PFKM, ANGPTL6, THOC3, AGGF1, AC245884.1, NOTCH2, AFG1L, FLII, NHSL1, ENSG00000267314, GBF1, CTAGE14P, STK24, AC021087.4, MIR1538, MIR4733, ENSG00000227205, STK32B, DAP3, ZNF567, LOC105371712, KCNQ4, WNK2, FASTKD2,
CLUH, RNA5S12, SNX33, ACACB, AP001062.2, PRR29, KANK1, ANO9, HK1, ENSG00000255921, FSTL4, RAB17, SNORD27, SLC15A3, RPS6KA4, ENSG00000260519, CLCNKA, STUB1-DT, TRIM28, THSD4, FAM193B, AC005746.2, BTNL12P, ATAD3A, MFSD11,
HAGHL, SHFL, TMEM167A, PSMB10, LOC105372441, STKLD1, AP000781.1, INHBA, PPFIA3, MIR6719, ENSG00000237126, PHC2, KIF25, ENSG00000279619, HEBP2, RNF2, SEPTIN8, ENSG00000281311, LOC115308161, CAPN5, SF3B4, ENSG00000258311, HDDC3, RPL31P2, ENSG00000225446,
YPEL5, RNU6-826P, AL162497.1, ENSG00000233684, EIF4G1, TOR2A, NEK4P2, ENSG00000276087, ORMDL1, TRNP1, AC079834.2, ORC2, TCEA3, ADCK2, RFX7, TTC23, RNF126, ENSG00000249319, TCTN2, LYST, GPR39, TBX1, ADPRH, APOBEC3F, LMTK3,
AL365356.4, AC002551.1, SERPINB8, SLC35A3, ZNF800, ENSG00000260240, HAPLN2, PRICKLE3, PIH1D1, NABP2, AL592424.1, MIR7854, NDST2, GSTA4, ENSG00000229715, IDH1, SZRD1, AL353803.2, KCTD3, AL513320.1, KCTD6, UFC1, RBMXL1, RGS11, WFDC3,
SCIRT, ISM1, IFT38, TRIM67, CKS2, LOC105370532, PIR, SMG1P7, ENSG00000280530, LRRC28, AC026458.2, CFAP44, RIPPLY3, AP005264.1, PC, TTC23-AS1, SMAD3, ENSG00000250634, POLE4, BLOC1S2, ZAR1L, NUTM2B-AS1, ENSG00000272384, ANKMY1, MIR6825,
KBTBD6-DT, PRSS12, AL135905.1, AC073046.1, ARRDC1, FOXN1, INPP5E, FANCB, CCDC87, MIR4497, MIR10B, KRT78, ZNF773, BAMBI, FENDRR, NFXL1, PSEN2, ENSG00000267699, LOC105274304, HYPK, BRSK2, PIAS1, KPNA4, CATSPER2P1, THYN1,
ENSG00000197099, PIP4K2A, AL049796.1, GIPC3, ATG9B, H1-0, LOC101928796, KCNA10, CYP27B1, CORO1A, KMT5A, ENSG00000229334, PHF12, EZR, PTCD2, ZNF271P, MPHOSPH8, ZC3H12C, DNALI1, ENSG00000275613, EIF2B4, GANAB, SCRT2, GPN1, CCDC24,
SPAG16, AL590787.1, SLC9A8, PRSS47P, KLHDC4, PLD2, PLEKHH3, MMP11, ANP32BP1, MIOS, DISC1, TTYH1, PSMB8-AS1, TFG, AC009133.2, ENSG00000255292, KRTCAP2, ENSG00000283366, TUBB2B, ZNF341, STXBP4, GOLPH3, TLX1NB, AL138885.2, CLK4,
KDM4A, ENSG00000268797, PPP1R3F, NDC80, IGF2-AS, KIAA0319L, DTYMK, INVS, ENSG00000269054, MZB1, PCARE, CHUK, ANAPC10, WDR25, LRRIQ3, TTC21A, KRT23, ERBIN, ENSG00000270673, HNRNPA3, TMEM105, NELFE, MIR6880, ENSG00000279689, TAP2,
RNF130, ENSG00000140650, ZFY, NDUFB9, MCF2L, PDXP-DT, MPZL2, ENSG00000255992, ENSG00000267827, ENSG00000263063, ERO1A, FBXL12, PRKD3-DT, SORBS2, MYT1L, UBALD2, ENSG00000261437, UBE2S, R3HDML, MSMO1, MDH1, PCCA, GATA5, ENSG00000274717, CALY,
ENTPD1-AS1, LPCAT4, KCTD20, SMPD2, TOE1, RTCB, DNAAF10, SPDL1, MRPL43, AC012306.2, LOC124904795, PAOX, AP1S3, ENSG00000260051, ENSG00000230154, TARS1, RLN3, RARRES2P9, XRCC5, HOXB7, SCNN1G, ENSG00000229498, TEX36-AS1, UBE2D2, TASOR,
ZNF787, ENSG00000228393, RNH1, TRIM7, ZNF23, MACROH2A1, GPX2, LINC03143, PLCH1, SAE1, CARMIL2P1, RGS5, MYO5A, DCLRE1B, KIAA1549, ENSG00000270761, NARS1, DOCK4, PLCH2, SLC30A7, ENSG00000271380, RPL9, C19orf67, GGACT, ZNF503,
ENSG00000234233, BEND7, ENSG00000240790, SOAT2, NPTX2, KLHL12, SDK2, RPL15, HEG1, VPS41, WDR4, ENSG00000271014, PDS5A, DSC2, POLE, KIAA1586, RNF32, ENSG00000260093, ZNF441, USP48, KIFC1, AC135050.5, APOH, NCAM1, ADORA2B,
MCPH1, BHLHE23, FAM78B, LIX1L-AS1, HSPA14, AL645608.7, MIR3661, GNB3, CUL4B, CDK2, SNRPA1, C5orf24, UCHL1-DT, STPG1, RTTN, HSBP1, WAPL, PRMT7, ENSG00000231154, C4orf46, CTNNB1, ENSG00000276991, ENSG00000236540, ANKZF1, VAC14,
CBX2, SOBP, RGS19, ZNF766, INPPL1, GCC1, MIR34C, THOC6, TNC, AP000911.1, ENSG00000174840, LINC00466, AC008115.3, BMS1, CCNC, HOXD3, NLRP6, ENSG00000177418, ENSG00000215156, GMFG, CORO7-PAM16, SUCLA2, AL357314.1, MIR183, PRPF38A,
RABL2B, DLK1, FLT3LG, PHACTR2, ATP6AP2, CLCN5, CABP1-DT, ZNF576, C3orf38, ENSG00000258197, USP34-DT, WARS2, ENSG00000231793, LRRC20, STOX2, ENSG00000236255, RN7SL3, AZU1, ENSG00000206549, SNX29, PRPF40A, ENSG00000247317, ENSG00000263460, DUSP4, AL807752.3,
TIAM2, ENSG00000224888, STK11IP, KLK15, PI16, FCHO1, LMLN, OXLD1, RNF207, FBXL2, ACKR2, PRSS57, AC009487.1, TPRG1L, OTULIN-DT, AC106028.2, MIR142HG, BCL2L2, ENSG00000247699, PRR7, SERPINH1, ZNF514, UQCC3, DENND2B, PYCR1,
CRYBB2P1, XPO5, AC019118.2, SRSF1, NCOA2, Z97653.1, ENSG00000228144, ENSG00000249149, ZMYND15, FDX2, AATBC, UTP3, TAFAZZIN, KF456478.1, RAB6B, ADAMTS18, ADGRG5, OIP5-AS1, CDCA8, LGALS3BP, NBN, SLC68A1, ENSG00000257303, TMEM129, ACCS,
YTHDF3, SAP25, DR1, LARP1BP1, CDH22, ZNF143, ENSG00000180071, ATP11B, CPSF4, PCYOX1L, BUB1, C2CD4A, YBX1, RPL7A, AC093620.1, LY6D, ENSG00000159216, PCTP, TMEM265, ECT2L, BOP1, MED31, APOA1, SEC23A-AS1, BAG3,
LEPR, ENSG00000230021, AL137009.1, ARMC5, ZNF799, AL360181.2, ENSG00000238150, NRIP3-DT, ENSG00000259687, ENSG00000235108, POLR2E, BLOC1S6, ARID1A, TBC1D10B, KLF15, ALS2, FAM222A-AS1, PHOX2A, DNAJC30, ATR, TENT4B, RASL11A, ENSG00000279925, PRKN, COMMD3-BMI1,
ENSG00000268750, SLC25A2, HOXC4, COXFA4L3, ENSG00000278952, ST13, TMEM135, YY1, BRPF3, WDCP, C1GALT1C1L, MZT2B, ACD, CZIB-DT, PHF11, PLTP, MT-TM, FGD2, ENSG00000259164, CD276, PRPH, KIF26B-AS1, VCF2, CMPK2, CERKL,
GUSBP2, GYS1, WWC2-AS2, RAB21, AP001062.1, PRIM1, CPNE1, ENSG00000259246, PADI4, PEX19, AC106782.5, AC004895.1, ENSG00000257767, MIER1, ATP8B3, ACSL6-AS1, ENSG00000283686, SLC25A23, CTXND1, FSD1, SRD5A3-AS1, ENSG00000238132, NIT2, SLC25A36, LINC01686,
ZNF614, ENSG00000244513, PRKAR1B-AS1, ADNP, KCNIP2, UNG, ZBTB18, ASXL1, ENSG00000269403, SLC6A18, S100A2, WASHC5, RBM4, HMGN1, ENSG00000279069, RPL26, RPS15P9, ZNF669, SEMA3D, UACA, NOPCHAP1, ENSG00000274627, EIF2A, SLC9A3, AKAP13,
LNPEP, WDR77, OGFOD3, PLEKHG5, ENSG00000248015, FSTL3, VRK2, MRPL33, SMARCE1, ALAS1, MLXIP, ZNF76, DEPDC1B, CHCHD7, RF02164, PCMTD1, HSD17B8, TEX10, ATG16L1, IPMK, MRPS25, ENSG00000258924, TRAF3, PDE2A, ARL13B,
HMSD, ZNF710, MICALL1, FMR1, AC067930.1, RNU6-1055P, SH3BGR, POMGNT1, CSTF2, ENSG00000124224, LINC01003, MIR301B, ZC3H10, SERTAD2, NFKBID, COMT, ENSG00000280122, LIN7C, AC022916.1, PRKD1, SPATA17, ATF7-NPFF, ENSG00000279716, ENSG00000257126, MACIR,
VANGL1, SPIN1, DDB1, EEF1AKMT2, TEDC1, ENSG00000224616, SULF2, PPP1R12A, MESD, LINC03100, MCM6, ZNF664, AC091271.1, CACNA1G, CCNY, HCFC1, ZC3H3, DENND4B, ZNF699, WDR3, CPLX2, PLCXD2, CREB5, ENSG00000230310, GALNS,
AC004466.1, PKN1, ENSG00000263884, LOC124904695, UNC5CL, LTBR, THAP4, ANKRD44, PCNA, SUGT1-DT, FANK1, AGPAT1, BCL2L2-PABPN1, SLC2A4, SYT3, ARHGEF1, ZNF345, LPIN2, PUM2, RUSC1, TH, LINC02798, LINC00937, ENSG00000216723, BTG2,
NIBAN3, VIM, CAD, ENSG00000224911, MEX3A, ENSG00000226564, NCKAP1, AC108058.1, IMP4, AC093503.1, TRAPPC3, LRRN1, MROH1, CACNB4, ZNF341-AS1, THTPA, A1BG-AS1, XRCC6, EI24, NUDCD2, RFX5-AS1, LAMC1, JARID2, ATP7B, TERLR1,
CYP2S1, UBN1, PCED1A, AC051619.4, PRKAR1B-AS2, ZC3H11A, ENSG00000267530, TUBE1, RGL1, LSM2, TRAPPC9, REN, KDM6B, LGR6, PER1, FCHO2, CYP4F11, ENSG00000277502, AC097358.2, ENSG00000277602, AC027801.1, VANGL2, LY6G5C, ACVR2A, AC124283.3,
AC090844.2, IHO1, SLC5A10, MYO10, BMI1, NAT16, SORBS1, ENSG00000273154, CHRNA7, ENSG00000220804, ENSG00000266036, EXO5, MIR3913-1, SPTB, DCUN1D3, PSD2, AC018926.2, LRRC78P, ELMOD3, SPEG, LHX4, BTBD7, NAALADL2, OSBPL3, MIR589,
ZNF329, COG8, AL109614.1, DNAJC2, POLR1F, ENSG00000270332, LRP10, ACAP1, DPY30, ENSG00000270411, GOLGA5, GCLC, SLC67A2, ENSG00000111671, LINC01012, CHD4, CD37, TRUB2, HDAC10, SP4, AC010761.5, SULT1A1, LINC02901, CDC42SE1, EMG1,
ENSG00000214820, FHIP2B, UBB, WDR1, NALF1, ENSG00000186448, MUC6, ENSG00000260714, ZC3HAV1, EEF1AKMT3, MARK4, SPMIP3, VDAC3, CYP2W1, ENSG00000224430, DTWD2, TAS1R1, FLVCR1-DT, CDH13-AS2, ENSG00000232789, NCAPG2, USP14, FAM131C2P, AC110769.2, LNC-LBCS,
MFN1, SNF8, KIF21A, PROSER2, HS6ST1, TEAD4, ENSG00000279576, ENSG00000258653, ENSG00000283467, RAPGEF4, GUSB, ENSG00000269026, MAD2L1BP, TSEN54, CHSY3, GSDME, FGD4, ENSG00000218890, AL157813.1, ZNF148, ZDHHC9, PER3, SLC52A2, XPOT, ENSG00000261717,
UBE2Q2, NDEL1, OSR1, ZFP1, ENSG00000233673, WIZ, RNA5SP283, AP2A2, UBA2, ZNF343, FGF9, ATP7A, RNU5D-1, ENSG00000250770, MTX1, ZFP2, CERK, NTAQ1, NIFK, AC099343.2, GALNT3, EIF3EP2, H1-2, PVT1, LOC124903931,
FTH1, SLC47A2, POLD4, GPR176-DT, LEMD2, TRIT1, BCCIP, RDM1P5, NPHP1, ENSG00000245958, IQCB1, RREB1, SLC12A5, SLC9A7, GPR160, PSPH, ENSG00000268061, TBL2, HGSNAT, ASXL2, AC015813.1, LINC01144, AC025287.2, FLG-AS1, ABCC11,
LNP1, RASIP1, IP6K1, AUH, ZC3H6, KLF2-DT, PKNOX2-DT, PROSER1, CITED2, ENSG00000229299, AC023300.1, HYCC2, RBKS, ARMCX5, RRP7A, KCTD13, RBM5, ZGPAT, ENSG00000261647, RABGAP1L-DT, SDHAF2, KCTD11, TP53, PPP4C, SLC27A4,
ENSG00000178882, ENSG00000260352, TMEM92, PRDM2, KAT5, COX17, PCGF6, ENSG00000274832, NLRC3, RSRP1, CAPN10, KRT80, KBTBD2, NRDC, MARVELD2, ENTPD8, RNF20, ENSG00000277269, THOC1, AP003396.3, PLPPR3, RNA5SP243, ELOVL3, SLC26A6, ENSG00000280407,
GIN1, HEXA, REEP4, LMBRD1, ITGB3BP, ZMYND11, ENSG00000229703, LINC01205, RPL32, ESYT1, PKNOX1, NAGPA, SH3PXD2B, SNORD43, LINC01547, SEC11A, PRRC2C, DAZAP2, LINC01775, PRSS29P, DCXR-DT, CDC7, ENSG00000243766, ACTL6A, ENSG00000267261,
ENSG00000241318, ALDH1A3-AS1, RNA5SP21, ANAPC5, ENSG00000230091, NT5E, MRM2, KRT17, GUSBP5, NEUROD1, CAPZA1, KPNA2, AC018653.3, SLC30A8, GPR107, HSP90AB1, ADA, GBGT1, CAMK1D, ENSG00000255234, IFT56, H2AC14, ENSG00000240761, GLE1, SPINT1-AS1,
B4GALT3, ENSG00000265008, AC007493.2, DOC2A, CDH3, ELF4, GOLGA2, AC004233.3, EXTL2, ENSG00000267299, MIR3195, C1QTNF8, FOCAD-AS1, AP001033.2, CAP1, AC011815.1, EPHB4, AC074050.3, TRIM71, ZFP14, CBX1, ENSG00000226819, SPRY4, USP24, DCAF8,
TEKT4, AGPAT4, TCEAL9, ZNF230-DT, AMIGO3, ENSG00000232799, ENSG00000276229, ARV1, LINC01852, TM7SF3, UNC119, ANKRD53, ENSG00000267477, TFAM, CREG1, EZH2, SORBS3, CPEB2-DT, ENSG00000214265, PDCD6, CGAS, DOCK7-DT, SLC18A2, PLA2G4F, NDUFA9,
CERS4, DNAJA1, BECN1, ZDHHC16, ZCCHC12, ENSG00000225138, ENSG00000280035, CMTM5, CUEDC1, C22orf46P, MTRES1, FUZ, BHLHA15, AC005837.4, CCNT2, FAAH, WIPF2, TECR, TCEA1, CSRNP1, C9orf163, MSANTD2, ENSG00000204055, FITM1, RTP4,
TNFRSF1B, TIMM21, NME4, PRORSD1P, MYH16, AP001893.3, ROBO1, LINC02280, BICRA, MGME1, CHST3, MSL2, MIR210, ZNF682, TRDMT1, ORAI3, BLMH, RIN2, ENSG00000224093, SLK, CDKN2AIP, KCTD1, CNTRL, RAD51C, TMEM101,
LINC01149, NSMCE1, SRSF11, ZC3H4, LOC124904917, GRM8, HACL1, RNA5-8SP2, USP31, RASGRF1, FAM43A, ZGLP1, NKIRAS1, ENSG00000225850, RNA5SP493, DCP1B, SNORD115-10, ENSG00000279833, LMF1-AS1, CPNE8, YJEFN3, CYGB, GPR75, ANKRD9, CTDP1-DT,
ADRA1D, IHH, AC002310.2, TDRKH, AKAP17A, DCUN1D5, LOC122526780, MANBAL, HOOK2, AC012615.1, EBAG9, GSTM3, CAPN1-AS1, ENSG00000203804, COA8, SLC9A6, ENSG00000268564, ENSG00000272980, TERB1, ZNF541, TRPM2, ZNF391, AC105137.2, GPR78, MIR3150BHG,
DCP1A, ENSG00000258507, AVEN, KANSL3, AAK1, CCND2, SEC22C, ETNK1-DT, NFATC2, TMED10, RPS8, DRAP1, MYLIP, PFDN4, MTPN, MNAT1, LAPTM4B, PHLDA1, ENSG00000268870, CPA1, CDC50A, ENSG00000249345, BOLA1, ZNF548, PPP2R5D,
NCAPH, SEC22B, MRE11, C8orf33, HOXA11, PPIL6, RCC1L, SLC24A1, ZNF438, ENSG00000258989, ENSG00000215447, MGAT5B, ZNF544, LUZP2, PRUNE1, HIPK2, SALL2, AL645608.2, BBLN, ARMC1, PIK3C2B, GPSM1, WHRN, PRMT9, SINHCAF,
PIGH, NFIB-AS1, RRM2B, TSKU, PITPNM3, TMEM106B, METTL17, GAK, MNS1, TGDS, AP000879.2, BIRC6, ENSG00000280151, BAAT, AC003102.1, FAM20B, AL080276.2, F2R, TUBB3, SLC41A2, ACLY, ENSG00000273341, DGKG, AC099684.3, PPP1R15B,
SEMA4G, AIFM1, ENSG00000278966, TMTC2, ENSG00000259685, E4F1, NFE2L1-DT, ENSG00000228015, TPST1, NR0B2, ENSG00000267681, H6PD, GSTM4, INPP5D, ENSG00000272053, LOC101926907, COX18, CICP28, AC027682.6, NUP214, CYB561D2, AC007834.1, RPF2, ODF4, AC015912.3,
LOC124900522, LOC124900188, BOD1L1, AP3B1, NIN, BPI, SOX9-AS1, CTBS, SLC35C1, AC016396.2, CEP68, PHOSPHO1, DDX39B-AS1, ARNT2, BPIFB2, RNF39, LINC02762, PTK2B, ENO1-AS1, ENSG00000281490, NKX2-1, LACTB2-AS1, AL008635.1, ENSG00000261220, ACSL6,
SPINT2, IRF9, TMED7-TICAM2, ZFHX3-AS1, ENSG00000255339, ESYT2, ENSG00000250264, TRIM23, ENSG00000268858, MRM1, MIR499B, HSPA2-AS1, ENSG00000196826, LYRM1, ENSG00000236677, CTDSP2, C14orf180, ENSG00000236519, P2RY2, RPS3, AC073508.3, RNU6-7, AC001226.1, VGF, RNF6,
ENSG00000248235, ALPL, CEND1, AQP4, ENSG00000169093, RB1, ENSG00000257839, TSPAN10, AL450344.3, LIMS1, OSBPL1A, PTDSS2, FKBP1B, SPCS3, RPS6KA2, EHD2, TRGV1, AC135050.3, COX15, AC025580.3, ENSG00000269516, P3H3, CA11, TIMM8B, IDH1-AS1,
VEZT, LINC00485, PNKP, POLA2, MYRF, TTC39A, CHTF18, NATD1, SOX14, HGS, ZNF652-AS1, ZNF449, BLOC1S4, FGF12, VGLL4, H2BC15, SRSF3, CEACAM19, HAPLN1, LOC339966, AL353771.1, C11orf98, POLR2F, ENSG00000259577, RNA5SP88,
MRPL17, GKAP1, TNFRSF19, ADIRF, CKS1B, KDM6A, SNAPC3, CAMK2G, ENSG00000205716, DENND1C, DCTN2, NPR3, ACBD4, MBLAC2, DEPDC4, DPH5-DT, ZNF771, MIA2-AS1, MARCHF6-DT, AC092117.1, MAPK7, ROPN1L, COX4I1, ZNF692-DT, CPS1,
ENSG00000282827, ENSG00000256007, AC009720.1, EVI5L, MATCAP2, SLC35A4, FBLN1, EIF3J-DT, GATA2, ZNF180, ZNF879, RPL26L1, CENPP, DIXDC1, NXPH4, DPY19L3-DT, ENSG00000260430, PGM5, RCOR3, HNRNPC, ENSG00000260735, ARSJ, RNF103-CHMP3, RACK1, ITGA4,
ENSG00000258474, F3, MRPL34, LRRC36, RAI1, XTBD1, ENSG00000233902, IPO5, ACSL4, SLC9A3P2, GRIN3A, POLE2, AC127537.1, ENSG00000236514, DIS3L2, MEAK7, LOC124905170, PRCD, C1QL1, ADSS1, AIRIM, ENSG00000267395, KBTBD6, ENSG00000235663, RCC1,
ELN, BHLHE40, ADAR, ENSG00000257582, ENSG00000272259, LOC124905013, ABHD12, NRAS, ENSG00000214145, FIGN, ENSG00000251131, IMPA2, ZNF813, ENSG00000279106, RCAN1, RICTOR, HSDL1, HNRNPAB, PARK7, RHBDL2, POGLUT3, NOP53, ASB7, HSPE1, TTC3,
CFAP161, MATR3, RPL36P12, CCDC9, MICALL2, DHX34, NUP153, MVP, SZT2, OST4, PRSS30P, LHX9, RHCE, ANAPC7, SEH1L, QTGAL, DSC3, MAPK9, DUT-AS1, KCTD18, TMCO4, AL392046.1, GMDS-DT, RUVBL1, ZMYND8,
ACAT1, ENSG00000274798, LMTK1, FRMD5, SERTAD3, ATP10A-DT, MEIOC, KPNA5, PMPCB, TRAPPC12, YAP1, TMC4, FBLN7, ENSG00000250222, ENSG00000217862, GALK2, RAP1GDS1, PLEKHA8, EVI5, STARD3, PPP2R5A, ZNF667, ENSG00000276859, CLIC1, YDJC,
YEATS4, NEK10, EPB41L4B, TANAR, ATP8B1, ENSG00000225264, NDUFAF2, DNMT1, DEF6, ROS1, SUN1, GTPBP1, MRAP, GNL2, COLGALT1, DAW1, ENSG00000188765, TIGD3, MATK, RAC1, ITIH4, MT-TN, PER2, RNA5SP411, KIF1C,
MT-TF, MIR6069, ENSG00000262633, MIR4310, AC018552.2, EXOSC1, SACS, ENSG00000263345, AC015795.1, NOSIP, ALG10B, RPS3A, ADPRHL1, THBS2, AL138966.2, ZNF350-AS1, CFAP418-AS1, TMEM167B, DIABLO, ST3GAL1, BTRC, DLX6, TAF9B, AMPD2, AP005329.3,
LOC101929297, TDRD15, ENSG00000196096, ENSG00000268049, CIMIP6, BRWD1, TRPM6, SVIP, AC023389.1, CLDND2, ZNF596, WDR48, RRAS2, LOC124903567, AC100791.3, BAG6, LOC124908064, SMIM7, HSD11B2, AP005131.6, ZNF12, LINC00853, IRAG1-AS1, DERA, ENSG00000280303,
NPR1, SFT2D2, SIDT2, SPATS1, ZFC3H1, MYL3, MYL9, HELB, SDHAF1, FAM169A, TREH, RNF8, PLEKHG4B, CDK5RAP3, SETDB2, PDXDC1, CYB561A3, CCDC97, EIF3H, LINC03235, AC136475.7, PLEKHG3, RABAC1, MIR663B, AUNIP,
RGL2, LRBA, GREB1L-DT, TRPC3, CCT6P3, PLXNB1, AP003419.3, MRPS30-DT, SETX, FNDC11, ERCC6L, APP-DT, TXLNG, IGSF3, RXFP3, BRPF1, SNAP25-AS1, ENSG00000260000, NDUFA12, LAD1, PLD1, ZNF408, DENND4C, DNASE1L1, TENT5C,
AL731577.2, UBE2F-SCLY, ENSG00000279446, XPO6, ENSG00000255104, ZFHX2, PPP1R14A, DRC10, ARF5, IL2RB, AL645941.1, NOP2, AL354836.1, ENSG00000259522, LINC02688, COX8C, TMEM214, BAG4, ITK, CSTF1, MLPH, MOSMO, AUTS2, ALDH5A1, ENSG00000182814,
IQCE, ENSG00000267640, RPL39, PANK2, DEPTOR, COX6C, RSPH6A, DARS1, IBTK, PAWR, SYNGR3, GGT7, ADD1, ZNF789, SPATA4, RN7SL743P, MSI1, ENSG00000281010, CYC1, ECI2, LINC02868, ENSG00000234775, TMEM254, POFUT2, TTC7A,
NICOL1, LINC01451, MRPL42, RAB33A, ENSG00000258691, SHISAL2B, SH3YL1, SHC2, DNAJC21, ENSG00000260340, ENSG00000249673, ITGB1BP1, TMEM208, ROCK1P1, CNP, FECH, SPCS2, ENSG00000226853, MIR3189, RUSC2, LOC730098, PSMD7-DT, CD47, CHKA, UROS,
TAX1BP1-AS1, VPS37A, TMF1, ENSG00000222439, AC005696.2, PPP2R2D, ENSG00000236816, ECH1, ENSG00000227713, FAS, MAPK12, GIPC1, SARS2, ENSG00000265342, FNDC10, PGGHG, GON4L, AKT3, CALCOCO1, ZKSCAN8, ACADL, MIR6504, PAXBP1, TMC6, RPS19,
RHOBTB2, ATRNL1, RAB10, SNAPIN, LIMS2, ENSG00000112541, ENSG00000215154, GPCPD1, TRPT1, KATNAL1, ENSG00000205414, LINC00240, RAB29, APC, RWDD3, CD164L2, AC087280.2, ARRDC4, ENSG00000260403, RB1-DT, KLHL20, FAM149A, SNORA3A, NDRG1, POLK,
MIS18A, POFUT4, CUL4A, ATP6AP1-DT, ZNF274, FBLN2, PTPMT1, DNAJC1, ARTN, TRAF2, ENSG00000273047, TAF1B, CNTNAP5, MROH8, FAM50A, UBXN2A, EIF4G3, KCND1, RELN, RAPSN, ZBTB3, ENSG00000261202, DDX54, RPL23AP79, AL008718.2,
MALSU1, MIR3907, TAF2, STT3A-AS1, RNU6-327P, JTB-DT, GMNN, MIR760, RPS10-NUDT3, ENSG00000211678, RPUSD3, WASHC2A, TLL1, WDR46, MPV17L, H2BC4, LINC02361, SYAP1, GSTP1, PRRT1, ENSG00000216775, AC004877.1, FAM229A, MARF1, ENSG00000238164,
CASC2, EIF2AK4, AC009126.1, SOX12, ENSG00000228791, RECQL5, AL356310.1, TAX1BP1, LOXL1, TOP1MT, ZNF3, RNA5SP448, TICAM1, NEUID, AC068025.1, RGS9, PIF1, RPS9, CLIP1, ENDOV, GNE, YPEL3-DT, NDUFB11, RAVER2, ANKRD36,
LOC101928965, TMPPE, CHROMR, DYNLT2B, HPGD, MAP1A, BNIP3L, VAPB, PARM1, CCDC175, Z93930.2, NUS1, AC104532.2, MRPS14, SUV39H2, PELATON, RBM15, TRMT112, GBX2, NKAIN1, COL20A1, EIF4EBP2, ADGRG3, PAX1, FAM219B,
ENSG00000273106, GPD2, RUBCN, ENSG00000255864, AC011005.4, PSMD4, ZNF555, CACNA1H, RHOD, CLDN6, CLYBL, PHC3, CREBRF, COCH, JUND, VKORC1, ENSG00000274322, DYM, NUP160, HOXA10-HOXA9, ZMIZ1-AS1, NUP188, ATXN8OS, NID2, STPG3-AS1,
SFMBT1, FBXO4, TMEM205, DPP8, ENSG00000224337, STAG1, TMEM38A, ENSG00000260281, MRPL16, POLR2J4, METTL21A, RTBDN, BRD3, ENSG00000235013, DNAJC28, VRK3, ENSG00000224807, AC100791.1, OTOR, TLR9, ENSG00000205534, NRGN, OSBPL10, OTUD1, ENSG00000261147,
CBR4, HNRNPA0, ATG3, AKAP7, ETV6, RPL23, HOXA9, CPQ, PSMB3P2, SH3TC1, TAF1D, TTC16, IQCH-AS1, ENSG00000178836, AC008897.2, ENSG00000277971, SPATA2, B4GALT1, ENSG00000267598, PARP14, ENSG00000231243, ACAA2, C10orf88B, CREBBP, ENSG00000249572,
KANK3, MIR3180-4, ENSG00000267334, AHNAK, SMIM29-AS1, GCC2, DDHD2, OR14L1, MIR6779, ZNF248, MCM4, RBFOX3, ENSG00000167774, CDIPT, CDV3, ENSG00000267980, ALDH3B1, AC090607.5, YWHAG, SCO1, ADAT2, AC106799.1, ERCC3, ENSG00000220583, TUB,
RDM1, CELA3B, TAOK3, ENSG00000249262, ZCCHC2, HS3ST2, SLC22A17, BMERB1, CALM3, AL354811.1, VAX2, TK2, ENSG00000270587, RALGAPA2, HIVEP1, OR11A1, LINC00567, ZNF267, ARFGEF3, YAF2, AZGP1, ATL2, ZNF230, ARHGAP33, NSD2,
ACP1, ENSG00000213434, DNAJB4, SEPTIN12, C1orf94, ADAMTS3, ARHGAP28, SGO1, PRUNE2, FOXP4-AS1, MIR4685, ANAPC16, AKR1D1, SLC35D1, MIR3196, KDELR3, AC074050.4, DCBLD2, MRPL24, ENSG00000214815, CDO1, ACY1, VAMP3, ZIK1, ALKAL2,
MTMR2, UBA52, DNAJB9, NPC1, MON2, GUCD1, DENND1A, PLXNA4, KLK2, MISO1, MMP23B, PIBF1, CD9, KIAA1755, ATP6V1B2, ENSG00000266013, ANP32A, SNHG17, SMIM12, FRY, RNU6-413P, EWSR1, RIBC2, HSD11B1-AS1, TTC31,
AL162231.2, OTX1, PHACTR4, ENSG00000238290, GLRX3, VASP, NEDD4, DNAJB2, TMSB10, ENSG00000228835, VEZF1, ADHFE1, MIEF2, AGAP2-AS1, AC145207.1, RNU1-47P, CCDC85A, RND1, COX11, ENSG00000267282, ENSG00000266865, FTCD, LOC729654, LRCH4, TGFBR3L,
OSGEPL1, EPHA2, HYOU1, GPN3, ENSG00000230555, PDCD5, FAM169BP, TMX4, COX6B2, ENSG00000281641, CCZ1P1, EFCAB11, AC233728.1, COX5A, FAM171A2, BTD, DNAJC24, LINC01558, HSP90AA1, PRSS35, SRD5A1, AC006157.1, FGFR1OP2, DOK7, CFL1P1,
IZUMO4, MIR22HG, ZNF324, ZNF670, CDH7, ENSG00000064489, ZFP62, MTG1, UBN2, ZBP1, AP5Z1, MTIF3, SLC71A3P, PIEZO1, INTS13, ATP6V1G2, LIG4, KCNG3, KIRREL3, HSPA4L, MYC, TCAP, ABTB2, SMIM36, PNP,
ECE2, DDX24, TMEM186, AL161729.1, MSL1, PRRC2A, IGHVII-49-1, LOC124904642, ADCY6-DT, DHX35, LINC03227, TLK2, RN7SL68P, FPGT, ENSG00000278144, DCAF1, ATP13A4, MBTD1, ENSG00000277311, FRZB, ENSG00000226239, HCN2, RINL, PRIMA1, MAN2C1,
OTUD3, ACTG1, ENSG00000268173, TRABD, SLC9D1, PNMA8B, C2-AS1, MAML3, SRP19, ENSG00000269961, NEBL, SOCS2, MRPS2, CCT6B, FOXH1, ZNF821, SETD4, AC009093.6, RPS6KB2, HCCS, LOC124903031, TMEM177, TMEM106C, SH2D4A, NEMP1,
LINC00028, NUMBL, WNT6, IRX3, AC068831.6, COX5B, FEZF1-AS1, TDO2, ASB13, FBXO27, DYRK1A, RN7SL832P, RAET1K, PFKFB2, SHROOM2, CPOX, PRDM10, MIR4530, RBIS, RELT, ERF, SLC35B1, SH2D5, KAT14, MAHAC,
GRB14, DHRS12, ENSG00000182912, EOLA1-DT, NEK2, MRPL36, RAB17-DT, LRIG2-DT, IRF2BP1, LOC124909425, FBXL19-AS1, ETV4, ENSG00000231588, RNF224, MASTL, PKDCC, TMEM222, RFX2, AC040914.1, ENSG00000228782, KIF6, DERL3, IGLL3P, SVBP, ENSG00000253483,
PRKCZ-AS1, ENSG00000223508, ANO2, ENSG00000267166, TCEA2, POLR2H, MUC5B, CDC42EP2, MIR1302-3, THRAP3P1, PAAF1, BCL9, CYP3A5, SPC24, LMNTD2, ENSG00000234773, SAMD12, GDF15, PRSS46P, TBC1D4, LARP1, ENSG00000237398, TBCCD1, TOPAZ1, AC114956.3,
MIR190B, HMGN3, MRTFB, SNX1, TMCO1, ENSG00000255139, ENSG00000259060, DNM1L, ENSG00000238279, LARGE2, FARP1, TRAPPC8, ALDH3A2, AC105935.2, LOC124903257, EDNRB, ENSG00000279021, CLIC6, ORC1, PTOV1, ZNF467, SMAD5, MTTP, DAP-DT, IGFBP1,
ENSG00000145075, NARF, WDR76, ENSG00000270839, HTRA1, ZFYVE19, ENSG00000234350, SNORA73A, ZNF296, STN1, ENSG00000223896, HACD2, ENSG00000258539, CEROX1, VRK1, AP001412.1, ENSG00000271275, ENSG00000239969, NDUFAB1P1, ENSG00000276496, SYT7, ZNF212, PPP1R13B, FBXO10, CUEDC2,
NIPA2, RNF146, MANEAL, MAP2K1, LINC02846, ENC1, AL662797.1, ENSG00000182351, SSBL5P, LOC105369885, KIF2A, TPR, ALKBH2, SLC15A4, TNS1, UBALD1, AC012368.1, LOC100128906, WDR54, PARL, AL161669.1, ZBTB20, ARFIP2, TRERF1, ATPAF2,
ENSG00000280037, LOC112268270, ENSG00000269151, DNAH14, NUP210, INPP5A, KLHL14, ZNF189, TCF7, CEP104, PLSCR4, NUDT4, HUWE1, WDFY3, C19orf44, AP001107.3, CRYBG3, AVL9, LYPD2, H2AC17, FLT1, PURB, BLCAP, MIR770, HASPIN,
LINC00942, SPACA5, MED28-DT, ATG16L2, AHCYL2, DLL4, PPP3CC, H3-3A, DTNB, STRN4, BCL7B, CENPC, TCF12, CNOT3, SGTB, GYG2P1, ZNF561-AS1, RAB4A-AS1, GPR83, SLC26A10P, MBD3, GTF2A1-AS1, ZNF622, MYO18B, FAM3B,
TMEM107, APEX2, RSL24D1, TTLL1, RAB30, ENSG00000281420, WASF2, PEG10, RANBP3, AXIN1, AARS1, LRFN3, PPP1R11, TUBA4A, KDM5B, ORC6, HDGFL3, DACT1, PRKAR2B, RPS2P46, USP9X, ENSG00000220734, MELK, SYT5, AL132655.2,
YPEL1, COX7A2L, GFI1, PPOX, AL691432.2, ENSG00000229485, ENSG00000255318, DIPK2A, GNPDA1, KIF16B, PHLPP2, ENSG00000215878, CARHSP1, ATP8A1, AC103952.1, MCCC1, NUTF2, ZFP90, OGFOD1, NAB1, SAT1-DT, ARL6IP5, GPR150, FARP2, ARHGEF40,
USP28, LINC02731, CD99P1, ENSG00000256633, NRSN2-AS1, MSX1, MIR762HG, NARS2-AS1, NHP2, CCDC138, MED7, ENSG00000281126, CDK8, SEC14L2, LINC00469, ACOT7, ENSG00000249012, ATP5F1A, ENSG00000144785, ITPRIP, SLC35G1, TMEM14A, TXNDC5, RN7SKP114, GK3,
ENSG00000280153, PPP3CB-AS1, APEH, CGB7, C1orf198, KDM1A, AC114489.1, ADRA2C, AC005224.1, ELL3, IGDCC3, WWP2, ACAD9, LOC105369728, ENSG00000267340, XRN2, ACTBP14, LDLRAD3, NBPF25P, RBFOX2, SYPL2, TMEM25, ENSG00000226477, MACO1, TTC8

Factor: TAF15 (TATA-box binding protein associated factor 15)
